Gene list: multinodular
Species: Homo sapiens
Database: Harmonizome dataset GeneRIF Biological Term Annotations
Set type: biological term
Association: gene-biological term associations from literature-supported statements describing functions of genes
Measurement: association by literature curation

Genes (14):
BRAF, CCL5, CYP24A1, DICER1, DIO1, DIO2, FAS, IL6, KEAP1, PRDX5, SDHB, TP53, TPO, TSHR
